# exocrine pancreas hyperplasia

Organism: Mus musculus
Source: Mouse Genome Informatics, Mammalian Phenotype annotations of single-gene genotypes

increase in the number of normal cells in normal arrangement in the exocrine pancreas, typically resulting in increased size

Genes whose perturbation gives this phenotype (1):
- Serpinf1 (serine (or cysteine) peptidase inhibitor, clade F, member 1): Serpinf1<tm1Craw>/Serpinf1<tm1Craw> PMID:12740569

Identifier: MP:0003337
Synonyms: exocrine pancreatic hyperplasia; hyperplastic exocrine pancreas
Parent terms: is a abnormal exocrine pancreas morphology; is a pancreas hyperplasia
